# guanosine ribonucleotides de novo biosynthesis

Organism: Saccharomyces cerevisiae
Source: YeastCyc, ConsensusPathDB

Genes (6):
GUA1, GUK1, IMD2, IMD3, IMD4, YNK1
